Factor: SP140 (SP140 nuclear body protein) (part 4 of 6)
Species: Homo sapiens
Database: GTRD 20.06
Method: at least one ChIP-seq meta-cluster of the factor in the promoter, -1000 to +100 bp from the transcription start site

Bound genes, continued:
CTNND1, B3GALNT2, ENSG00000250564, FAM184A, FIBCD1, ENSG00000258568, ENSG00000267623, AGGF1P8, NUF2, NFIA-AS2, F2, DLG3, FXNP2, IL10, PGAM1, COL1A1, TTC13, TTLL3, TINCR, MAP4K1, SSC4D, TENT5D, ENSG00000279821, ENSG00000242675, ONECUT1,
ZNF555, SPRYD3, MAG, YBX1, DUS2, SCGN, KRT8P36, MIR1266, ENSG00000233915, SART3, CPXM1, ENSG00000239455, HS1BP3, HPN-AS1, PLAAT3, TMEM177, FAAP20, RNA5SP146, JPT1, KRT18P4, SPOPL, ENSG00000258440, ENSG00000255669, AC135178.4, EIF5,
SLC25A4, ENSG00000244490, Z97652.1, MLKL, RPS6KA2, PRR19, FLNA, AL035404.2, AP001021.2, AC106738.1, ZNF334, SHBG, SLC30A3, NOD1, ENSG00000269153, PLEKHH3, ZNF214, AC103858.2, TJP1, DUOX2, ENSG00000229608, GLIPR1L1, SAV1, AF038458.2, SMAD6,
ENSG00000271099, ZBED3, JAKMIP3, KCNN1, R3HDML, PCDH9, EPS8L2, ENSG00000270405, DOCK9, THPO, LOC107986277, MORN2, LOC101928295, AC079949.1, PRDM6, ZNF628, TTC9-DT, FBXW4, ENSG00000229792, ENSG00000250538, DCDC2B, C1QA, NGLY1, PPID, SLC2A1,
HOXD10, ZNF729, RN7SL32P, PALM3, MIR34C, RNA5SP101, GTF3C5, SRI, CRTAC1, ENSG00000274397, RPLP0P2, RBM15, ZNF273, TRAV8-4, SKAP2, BRCA1, ENSG00000231184, ENSG00000279117, VAT1, OBSL1, CC2D1A, MNX1, ZNF865, ENSG00000230140, MYBBP1A,
REXO2, ENSG00000261084, DCAF4L2, ENSG00000266865, TEN1, CATIP, CATSPER2P1, CFAP97, ZCCHC9, ATP5MK, BIRC2, ESRP1, ENSG00000249494, CDCA7L, TRIM32, TARS1, FKTN, XTBD1P3, TMEM72-AS1, SARM1, COPS3, PHF21A, JAZF1, SPTLC1, DUBR,
ENSG00000259839, ENSG00000182109, KDM2B, ENSG00000261612, FBXW8, TEAD1, MAOA, BET1, UBA52, RN7SKP250, ENSG00000228340, ARID1A, ZNF10, IMPDH2, PABPC4L, DERL1, POLR3GL, LOC100130748, LNC-LBCS, AP3S2, ASB12, TMEM150A, ENSG00000261549, ZNF573, NEO1,
TGFB3, EPHA5, NLRP12, SLC2A6, KCNH7, PBX1, MTRF1L, AC104117.3, POLR1C, MOS, PRODH2, PTOV1, ENSG00000269811, ENSG00000167807, PDAP1, ENSG00000196096, CHIC1, ANKRA2, WDTC1, PAEP, NLRX1, MIR146B, KCNS2, EXOSC9, ZKSCAN2-DT,
ISG20L2, NFX1, RPS23, SETD1B, SNAP25-AS1, RABGEF1, TPRKBP2, SPRTN, ENSG00000223650, HSPA12A, ENSG00000281769, IFT38, ENSG00000256377, ARL6IP4, CTDP1, ANKEF1, PBK, POM121L2, RABL6, AC139149.1, CASQ1, ENSG00000220960, RNU6-1234P, HADH, PLIN3,
HAS2, KDM3B, GDF15, RFTN1, MUC1, AC010280.1, RGR, PCDH15, ARHGAP8, RPS2P28, FKBP1B, SLC23A3, ENSG00000215368, MAP3K2, CPT1C, ANO3, ENSG00000238008, ARL16, EXOC1L, CHURC1, C16orf46, ENSG00000242097, PALS2, ASTN1, ENSG00000261779,
PLEKHA5, TMEM192, KMT5B, PIGH, ENSG00000234355, GNB4, ENKUR, MIR6871, AP001434.1, ETV5, ENSG00000258290, TXNRD1, LINC02470, FAAH, AL356859.1, MAFTRR, ENSG00000258665, BEX3, MATK, LRRC58, AC079313.2, SEC23A-AS1, MARCHF8, BCL7A, SLC25A37,
CBR1, ENSG00000260338, MAD2L2, AC005544.1, MIR1289-2, AL121992.2, ENSG00000229360, HOMER1, MTIF3, NAA50, IGFBP2, NPHP4, COL8A2, HAND2-AS1, C5orf63, MAPK6-DT, ARMCX4, WFDC3, TRABD-AS1, RPS2P6, ENSG00000232487, TCF23, TRA2B, ENSG00000237263, TMEM132E,
SCMH1, WDR1, MAD1L1, INTS6P1, PLA2G4E, ENTHD1, ZC3H14, ACOT13, MEG3, CSRP2, INPP5B, AL390816.1, SIRT6, USP6NL-AS1, BATF, POLE2, TEX9, DLST, NMRK2, ARHGAP22, SIAE, LRP3, ZNF891, TMEM70, RPL8,
PITX2, ZNF569, MBD6, AIG1, AL606491.1, TCTN1, PROSER3, BRPF3, PLA2G10P1, L1CAM, CACNA1A, ICA1L, DCPH1, AC002480.4, KRTAP6-1, CHRNE, FAM9A, ENSG00000260036, TTLL5, ENSG00000259848, GAS2L2, ACHE, ENSG00000257319, SEPHS1, CCDC120,
LINC01692, ENSG00000253172, CFAP90, RBM24, PDGFA, TIMM21, ENSG00000232352, GNG7, ENSG00000261080, AL450344.3, MCRIP2, CACNA1D, BAHD1, ORMDL1P1, ALG11, MAPKAPK5-AS1, TUBA1B, NFE2, AC084262.1, LINC01460, PCDHGB6, SHQ1, TERC, FPGS, PRR14L,
CDCA7P1, KCTD9, ARX, LMAN2, DAAM2, KLHL40, DMAC2L, LOC100128079, EXOC4, CHID1, GALK2, TFIP11, SKIL, TEX261, ENSG00000271380, EID1, ENSG00000251342, CCDC40, AC027243.2, IFT74-AS1, TRPV4, CES2, NUP54, CCNE2, HRC,
TMEM158, DPYSL2, ENSG00000271397, TRPV2, RBM39P1, MED26, THSD4, PELI2, UNC80, KRT18P46, PKIA, AFMID, SPATC1, MRPL41, AC053503.4, SGSM3, ENSG00000199883, ASGR2, AC027644.3, ENSG00000279792, MIR122HG, ENSG00000241907, ENKD1, ENSG00000251273, PLEKHH2,
GTPBP1, LINC02525, NUDT19P6, VMA22, TPI1P2, BPTF, CASK, SNORD59A, XKR6, NACA, AIPL1, CPSF7, PPM1F, Z99774.1, PTPRN, SLC9A7P1, CACNG4, AL031674.1, AP1G2, CCNG1, CD276, ENSG00000158747, PLIN5, AL357054.3, ENSG00000278342,
NUS1, SNED1, NUP58, WNK4, RNF222, ENSG00000251203, ARHGAP6, TANC2, HEY1, ENSG00000234770, CRABP2, MRPL16, RPL12P6, YBX1P4, AC011524.1, FADS2, MYOC, ENSG00000269580, DMTF1, SEMA6B, AP001476.3, ENSG00000227495, ENSG00000259522, NAPG, TMEM132D-AS1,
SLC22A20P, EMBP1, CDCA2, KIF2B, S100A9, SERPING1, ZKSCAN7, SNAPC3, TMUB2, RPL27P4, NAV2-AS4, LOC124902280, RXFP3, KHDC1-AS1, L1CAM-AS1, CLPP, SEL1L2, ENSG00000266256, WDR43, SNORD115-44, AC243654.1, IFT140, AC107980.1, CALML3, DGKA,
VIM-AS1, USP20, HERC1, ENSG00000283263, SRCIN1, ZNF276, SLC47A2, TAC3, CCDC116, RPLP2P4, FURIN, RBM44, ENSG00000249249, BTNL12P, SIDT2, TMEM256, RALY, MELTF-AS1, TOX-DT, RGS6, ENSG00000274310, MIR5091, ENSG00000279326, IST1, CC2D2B,
HIVEP3, AC107294.3, MXD3, B4GALT5, ITGA3, ENSG00000217408, CMIP, OXSM, GNA15, ZNF551, ENSG00000213036, DPM1, VWF, CEP192, ANKRD12, RECQL, ENSG00000260688, IGBP1C, INTS6-AS1, VENTX, ENSG00000181222, USP3-AS1, EGFL7, ENSG00000278778, ZIM2,
MTLN, SMAD1, CSNK1D, FCRL5, ZBTB41, ENSG00000259717, CNTN2, SSTR3, PLCG1, ZNF521, PSMA5, ING3, NTN1, ESR1, PPP2R3C, AC112907.3, CAMKK2, CINP, ACADVL, H1-9P, RNASET2, ENSG00000213724, FGF10, ENSG00000259703, ENSG00000177261,
NENFP1, ATP6V1H, APBB3, NOP2, PGBD4, ENSG00000249599, AMZ2P1, D2HGDH, CDC23, MYO1F, EPS8, USP5, PRSS33, SLC9A3P2, ENSG00000247199, DNAJC11, RNF130, ENSG00000283149, GEMIN2, TMPPE, ENSG00000279119, TNPO3, ZNF653, TMEM106A, NAA20,
LNP1, SYTL4, ENSG00000231668, ENSG00000235354, LOC101928450, TOX4, RPL35P9, FLRT2, AL121761.1, SLC2A5, SRSF6, CHGA, ENSG00000184012, ENSG00000274317, CALM1, XIRP1, POLR3A, ENSG00000257599, SNRNP27, CZIB-DT, IGLV2-18, YIF1B, PDZK1IP1, HDAC9, IL17RE,
GLI2, ELP1, APOBEC3B, GRHL2-DT, EVL, SLC25A23, UBN1, CDC45, PRIM1, AC093152.1, ENSG00000270889, ENSG00000279976, Z98885.3, ENSG00000237662, AP000873.4, LINC00877, GADL1, AL136309.4, LINC02761, NUDT5, UBR4, WDR76, PTPN6, TAF9B, AL592166.1,
MIR4757, ENSG00000249485, IGLJ7, ENSG00000250634, TCF4, KEAP1, NOVA1, STRADB, ERI3, CUL7, SLC38A5, RN7SKP80, UTS2, MIR6792, SRL, PTGFRN, AC023813.1, ENSG00000258656, AL691459.1, HDAC4-AS1, ADD3-AS1, ZNF704, ENSG00000236380, HSD17B6, CHFR,
RNA5SP463, SPMIP8, KCNIP2-AS1, PRDM4, CYP4F12, NEDD4L, AC019118.2, CCND3, DIP2C-AS2, SVIP, KLKB1, RASGEF1B, CDH18, ENSG00000254590, ENSG00000254042, SPATA8-AS1, MYBPHL, STPG4, ENSG00000270518, ENSG00000167459, CNBP, AL035425.2, BOLA2P3, SLC7A9, ENSG00000270764,
ENSG00000235278, MMP17, ENSG00000177173, ENSG00000218226, AC015849.2, ZYG11A, CALB2, LINC01427, UBE2R2, NSMCE4A, MSMO1, ENSG00000111850, SELENBP1, MIR548AU, SOAT2, PEX12, AC107373.2, DNAJB6P5, UBE2V2P4, PRMT5, TPTE2-AS1, OPA1, ENSG00000249311, AC008825.1, AC022007.1,
AC067930.3, LRRC75B, ZKSCAN5, PANK1-AS1, WWC2-AS2, POMC, SUGT1P4-STRA6LP-CCDC180, OSBPL8, PALM, CKAP5, TBC1D14, TRMT2A, EXOC7, PROSER2-AS1, SAMTOR, ELAPOR2, DDX17, AL365330.1, ZPBP, OSBPL1A, AL109811.1, SFMBT1, QSER1, GHET1, ENSG00000260018,
TTC14, PSMB5, HEY2-AS1, TMEM260, ENSG00000268518, PEX5, AC015802.4, KIAA0319, MCM8, AL354674.1, AC025280.1, STEAP2-AS1, STRIP1, OAZ3, ADGRL2, MAP3K13, ADTRP, GRIK5, FGF14-IT1, PRKAG3, IGLV3-22, ENSG00000231916, ZFHX3-AS1, SLC35B3, ENSG00000234352,
ENSG00000259424, WTIP, APOC2, AP003419.2, GCDH, MTARC2, SNORD66, OGA, ZNF627, KRT23, CNPY1, KIAA1191P2, TRIM37, FIS1, IRF4, AC138207.1, ZSCAN23, JPH4, ENSG00000282933, YLPM1, AL365181.1, RBM25, TTC12, ZNF691, CYP4F22,
FAM193B, ABHD12, GSS, ALG8, NR1H3, AC012615.1, ZDHHC11, PTPDC1, PGAP3, MIR3665, WBP2, ENSG00000279901, CSPG5, MESP2, GOLM2, NUP160, LIMS1, TMPRSS9, ENSG00000283494, AC104623.1, CROCCP3, MIR656, OXGR1, TBX5-AS1, ENSG00000259687,
LINC01844, AC008438.2, NME6, SPAG16, CNNM4, AC006003.1, ENSG00000250622, ZNF333, DCLK3, ENSG00000259691, ENSG00000238049, FNBP1L, PAX5, PDSS1, TERF2, ZHX3, PMS2P3, RPS20P17, KRT19P2, SPNS1, SMYD2, HSH2D, IL12RB1, ENSG00000254320, ENSG00000280085,
ENSG00000264920, AC012531.1, BRF1, LINC01276, GATA1, TRBJ2-7, RNF157, AC124283.3, IL20RA, WDR31, MSH2, ACSF3, EPS8L1, GAS8-AS1, PXDN, PFKM, ENSG00000248925, ENSG00000245750, ENSG00000254309, TAX1BP1-AS1, ENSG00000215317, ANK2, ENSG00000256035, RGMB, CCDC102A,
FAM167A-AS1, MIR6783, HOXA11, UCP1, ENSG00000266969, MIR4530, LOC105370061, WFDC5, TAC1, RETSAT, UQCRC2, DDHD1-DT, BCL3, ENSG00000275130, XYLT1, SHROOM2, WDR55, TTC23-AS1, LOC100533679, DSTNP2, CMTM4, ZNF781, PGBD5, CIROZ, ENSG00000227370,
SUMO4, GGH, BIN3, ENSG00000260347, MTFMT, GCNT2, RNA5SP293, ITGB2, AGPS-DT, NCAPD3, ADAMTS2, BTG1, GRHL2, NRXN1, SLC22A2, ENSG00000249312, SEC61A1, IGFBP7, ST3GAL6, ENSG00000225640, NUP85, ENSG00000227953, C10orf88B, CEBPB, DISP2,
JAK3, ENSG00000250762, HOXC-AS1, TMEM64, RDH12, LOC105378933, MSL1, LYSET, STX2, AC130371.1, SSR2, AC006487.2, ENSG00000253382, ITGB7, DCAF6, ZNF100, RAB11FIP4, ENSG00000250900, TRMT11, ANKRD24, ENSG00000283269, SCARA3, ENSG00000266950, C11orf58, MVD,
CRY2, RBM10, SPIN2B, ADGRD1, C8orf44, LINC02289, PAFAH1B1, COL21A1, ENSG00000253135, AC023669.1, AL359764.1, ENSG00000249286, MIR5088, STX12, ATP2B2, HOXA10-HOXA9, DOK4, ELFN2, LINC01229, SPICE1, FUS, GATB, DDHD2, TST, VAV1,
NPR3, ENSG00000270839, WDPCP, IGLVV-58, SCOC, RBM46, FGFR3P4, CHST15, EMX2, EHHADH, LINC01775, TNFAIP8, PDYN-AS1, SYSRN, DDX43, ENSG00000262271, KIF16B, THOC2, OSBPL9, ENSG00000196605, ENSG00000282988, TEX56P, ENSG00000231793, CLEC4F, LCMT1-AS2,
CFAP100, CASP8AP2, ZNF780B, TAPT1, ENSG00000279822, CPEB1, CDK2AP2, ENSG00000279879, MAP7D1, ACTR3, SLC4A11, ENSG00000270098, EIF2B5, CMBL, LINC01513, ENSG00000276385, AL669970.1, BMP1, AC005614.1, AC091965.1, CA14, ERCC6L2, MGAT4B, MITF, GATA2,
RIMS2, ZNF518B, THOP1, ENSG00000257402, HDGFL3, GALM, POLD4, NECAB3, ENSG00000223714, SIGLEC9, GPBP1, TMEM131, ENSG00000258077, PKD2L2, SH2D4B, PMS1, BTG4, SIKE1, LOC124900379, AP001267.1, ENSG00000230079, ENSG00000268750, VSIR, NCKAP5, ENSG00000257520,
PSMD13, RAP1GAP, ZNF524, IGLC1, AL353803.2, LINC00879, TPM2, ENSG00000235790, NR2F1-AS1, BANK1, AC008750.4, COXFA4, LINC02665, ENSG00000255093, RLIG1P1, SNX8, RTKN2, IMPDH1, CCN5, ENSG00000240427, TP53I11, TMIE, PLEKHA4, MIR7-3HG, PAPOLB,
CDH22, MARCHF6, VN1R28P, RASSF8-AS1, EIF2D, ENSG00000269038, COL28A1, RN7SL663P, MAFA-AS1, NUPR1, AC005288.1, FRMD1, MYMX, TRIB1, HTR3D, POLDIP2, FMR1-AS1, ENSG00000239445, ENSG00000220505, PRR7, SLC25A5P5, CIP2A, PAK3, RIBC2, TPM3,
PLCZ1, HMGN3, ECI1, SNRNP25, NEUROD1, ENSG00000250609, ENSG00000257221, C6orf58, BSND, ZNF347, CNNM3, ENSG00000249406, ANO4, NECAB2, ZNF184, MARS1, RIMKLA, DUSP14, ACP4, LOC102723544, AGRN, IL17REL, KCTD6, RPL34P17, PRDM11,
NUDT15, ENSG00000234476, TAF4, SLC39A1, ASPA, MYO7B, PRPF38A, GPATCH3, ENSG00000257390, PTBP3, FKBP4, MAX, AC111182.1, ENSG00000231113, RGS20, IL15, CARM1, ZFP91P1, NECTIN4, MST1R, SALL2, HERC2, ENTPD4, SPACA3, AC112503.1,
ENSG00000250853, ENSG00000272969, MINDY2, AC137630.3, AF131215.2, PRPH2, FAM89A, ENSG00000181227, CEP152, ZNF516-DT, C1orf74, WNT4, TUBE1, AC006148.1, ENSG00000224321, ACVRL1, SFRP5, AMBRA1, LCN2, LINC01095, PIKFYVE, CECR2, DENND1B, ROCK2, POLD2,
TMC1, WDR74, MAP3K7CL, PPFIA4, NEK10, CACNG7, EPRS1, SFTPC, ZNF441, GSTM2, NREP, ABAT, ENSG00000236355, NFYC, LRRC8C-DT, ENSG00000231222, AGBL4, ENSG00000229367, INKA2, PLCD1, ENSG00000226036, EGR3, KRT18P32, ENSG00000282502, ENSG00000259996,
TOB2, FIGN, PPP1R21, CDC50A, STOX2, OVOL2, HOXB-AS4, ENSG00000202360, API5, TRBV9, ENSG00000274922, PATL1, AP001189.3, NFU1, RAD52, SLC35D2, DEFA5, ZNF501, ZCRB1, ENSG00000244627, MIR6072, ZBED11, CCAR2, COG4, CHRNA3,
HHIPL2, ENSG00000230185, NSD3, TRIM41, CGB7, CCNYL7, ENSG00000255267, IGDCC3, CATSPER2, CTAGE16P, SLC25A44, GJB5, PKMP3, LRFN2, TMEM117, GADD45B, AFF1, PAIP1, KCNMA1-AS1, TMEM170B, ROR1, EPB41, CHST6, RNU6-961P, FCN1,
CHD8, TBX4, ENSG00000228948, AL450306.1, ZMYM2, FAM174B, CRELD1, SCG2, HOXD13, COMMD6, AC063976.1, LMAN1, PIK3R2, SPINT2, ENSG00000279584, UTP6, ARAP3, UIMC1, PNO1, TET2, ENSG00000227589, MFHAS1, LINC02777, GUSBP11, ENSG00000270252,
AP005131.1, MCEMP1, PPP1R37, AC103739.1, HEXD, USP44, ENSG00000268582, METTL16, LOC646012, DPP3, SIRT1, SELENOM, MIR4672, SEL1L, FGD2, AL357673.2, ENSG00000255780, GET4, ECHDC1, CFAP74, LRRC51, GRK3-AS1, TOGARAM2, ENSG00000251032, ENSG00000262587,
AC100791.3, ZCCHC2, ENSG00000280575, AL139287.1, AC023511.1, RAP2C-AS1, JADE1, CST11, LRP8, ENSG00000283396, MLF2, ZKSCAN2, C19orf47, RPL21P29, LINC02418, ENSG00000228274, VEPH1, GAPDH, ZNF460-AS1, ARPC4-TTLL3, RPS2P3, TMEM39A, MMUT, RNFT2, ADCY6-DT,
AL022157.1, KRTAP10-12, WDR81, COLEC11, TJP2, RSL24D1, RBM12B-DT, AL132657.2, LOXL4, PIP5K1C, LOC375196, ENSG00000279176, RBM28, RNF38, AC104964.2, ENSG00000228259, ENSG00000106540, MIR6165, TTLL2, SHC1, ENSG00000280233, RNU4-40P, SLC9A6, MMRN2, PRSS51,
C1orf159, EIF2AK1P1, GJD2, ZNRF3-AS1, ZNF648, CCDC61, TMEM119, GPBAR1, AC127537.1, ENSG00000237130, NDUFAF5, SEC63, ITPR2, CYLD, ENPP5, PRR4, FOXD1, FMO1, SNHG1, SCIN, AACSP1, AC079031.2, LOC102546299, CWC27, ENSG00000166272,
SLC36A4, STPG3, OR10Q1, LINC01448, POLD3, PTHLH, ENSG00000279011, SENP1, ENSG00000105793, ENSG00000233576, CDC37L1-DT, CRACD, PADI4, JADE2, VGLL4, SHISA9, GK2, RB1-DT, UGT1A1, DIAPH2, CXXC4-AS1, SLC25A20, ENSG00000228076, COMMD8, ITGAL,
ENSG00000229291, SLC8A2, PA2G4, JHY, AOC3, ATAD3C, CERS1, TMEM63A, LINC00847, PRELID3A, JPX, ALKBH8, SCAMP3, HNRNPK, GGT1, TMEM275, ENSG00000267552, UBXN2B, ARNT2-AS3, H1-1, IGSF23, RAP2C, MTMR14, ADAMTSL3, IDH1,
ENSG00000219163, LOC124900383, SLC26A8, CCS, GORASP1, MIR6876, ENSG00000235115, HPCAL1, RNA5SP85, AC005746.1, FAM187B, MAP2K4P1, IL6ST-DT, CHODL, ARHGAP32, STAM-DT, ZNF280D, FLI1, ABCC8, ACVR2A, UBE3D, USP39, DCHS2, DUTP6, ENSG00000230273,
HSF1, AP001269.4, C1orf122, AGBL1, SIN3B, C16orf86, PTK7, LPAR1, ENSG00000280280, ENSG00000230526, LOC124904965, ENSG00000271013, AC087500.2, GNAO1, ENSG00000258785, RPL13AP25, NBPF3, BOK, ENSG00000253897, NCK2, ELOC, FYCO1, MIR3918, ENSG00000241043, PDLIM3,
RAVER1, ENSG00000225169, Z99943.1, LPCAT4, KANK2, RTBDN, AC024614.4, ENSG00000267336, LOC105375610, ADSL, ENSG00000259100, ADCK2, PPP5C, DDX59, CSNK2A2, NRG4, MARF1, SCGB1D4, SOX1, ANAPC11, PPP4R3B-DT, TBX21, IFT27, TEFM, AC006538.3,
NCBP3, DDX39A, ZDHHC6, DNAJA4, ENSG00000257129, NSRP1, DAP3, ENSG00000230769, LYAR, ENSG00000258425, LOC124906712, LDHAL6A, ZNF295-AS1, ZFP2, RPAP3, AC061975.4, JMJD6, LOC646548, SLC48A1, AC131274.4, CDCA5, PEX13, AL499627.2, CIMIP6, ENSG00000237601,
ENSG00000246448, DHRS2, HADHB, ENSG00000256108, FOXP1, TMEM8B, PIERCE1, UTRN, TMEM200C, P3H4, PEMT, TADA3, NEU2, MTMR9, ENSG00000220734, SRRM3, RP1, MIR3972, ENSG00000267280, ENSG00000225122, ENSG00000271340, AL133355.1, LAMTOR1, ENSG00000259280, PPP1R3F,
QPRT, TFEB, CNIH3, PPP6R2, VPS11, TCL1A, AFF2, TNFRSF4, ENSG00000225857, NGEF, IGSF22, A3GALT2, KRT18P36, MIR503, YJU2, DNAJC9-AS1, AC008737.1, CYB5R2, EI24P6, AC104640.1, ARHGAP33, PPP1R12A-AS1, EIF2AK2, PIEZO1, MIR551A,
VCPKMT, ENSG00000260803, ENSG00000256646, ATP5MF, PNPO, SNAI2, PPP2R1A, SMAD2, ARPP21, DNAI2, PALM2AKAP2, ECT2L, AC245427.1, ENSG00000226987, RGS10, SDC1, ZNF764, PRKAR2B, ENSG00000270269, MSLNL, RTN4IP1, ENSG00000235522, PRKCD, IFI27, RN7SL178P,
MTRES1, GLDC, KIF15, ENSG00000214888, FRMPD2, CMPK1P2, SGCA, ENSG00000277718, AC002401.3, HMBS, MYCBPAP, ENSG00000265015, KRT73-AS1, KLHL34, AC126175.2, ERGIC1, ZNF217, TMEM30A-DT, H1-10, AL121987.1, HOXA3, MAMSTR, VPS13D, MYLK3, AGPAT5,
CD19, ADCY9, KRT18P65, TESMIN, ENSG00000275811, TEX51, SLC29A2, CRTC3, LIMK2, RPL17P4, TNPO2, DCAF5, TTC3, LINC01446, AC005696.2, ZNF559, NDUFB2P1, EPHX2, TANGO6, PIGS, ELP4, ENSG00000224063, NRAS, ELAC2, FRMD8,
CFLAR, LOC124900637, ZNF232, KALRN, HOXC4, RGL3, NKX6-1, AC017083.1, RETREG1, HDAC2, MKRN3, SLC35F5, FER1L4, ARNT, GPBP1L1, IFI35, ENSG00000225293, ZNF713, LRRK1, NRN1L, DCUN1D1, TRPV6, FHIP1B, HS6ST3, AC112907.1,
ATXN2, EXOSC3, RN7SL160P, MUC20, LOC100421658, OSGIN2, ENSG00000237099, CT70, AL356488.2, ENSG00000256861, EMID1, ME1, PDGFC, ENSG00000267173, SWI5, H3P13, P2RX4, ENSG00000279412, ENSG00000237797, ZNF652-AS1, CARMIL2, UTP20, AC010745.3, CACNG5, XRCC1,
MT1M, AQR, SEMA4F, LRRC4C, SACK1A, YTHDF2, ZNF462, OTX2, ZNF785, RAB11FIP2, LEO1, LINC01815, ENSG00000234336, MYL12B, TOP3B, LOC107984918, AC136628.1, SLC44A1, BPIFB5P, MAHAC, ATP6V1A, CNKSR1, ZBTB20-AS1, Telomerase-vert, SLC17A5,
CRB3P1, TEX55, MTMR11, MIR138-2, RAB11FIP3, TCEAL4, PSMD8, LOC100287243, MIR6766, SORBS3, ENSG00000258071, SLC35A2, MIR4478, ENSG00000227295, NAV3, RERG, ITGAD, ENY2, ENSG00000236281, PPP1R2B, PDZD4, DCD, LIFR, ENSG00000205360, POGK,
ENSG00000261886, PLA2G5, COL1A2, LINC01152, MIR2467, BCAM, RTL8B, TYK2, ENSG00000237426, RNU6-905P, CFAP20DC, AC027682.2, UBAP1, ANG, ENSG00000267036, RALGDS, PJA2, GOLGA2P9, DCTN6-DT, AKR7L, MAPDA, SPTAN1, PRTN3, ENSG00000268067, ACOX3,
SNORD27, LINC00943, DDB1, ZNF263, PKHD1L1, GEM, CBL, SLC13A3, LOC107984010, ENSG00000227671, MARCHF2, ATP1B2, GCA, ENSG00000232115, SLC60A2-DT, PRKCH-AS2, PRKRA, AC026954.3, POU4F2, OPCML, LINC00628, ENSG00000263082, LOC105379178, ACO2, RHBG,
LRRC71, LINC01487, MEIS1, SLC39A3, SYT12, F11-AS1, RPL17P39, AC009961.1, AC023347.1, HEMK2, CTAGE1, BARD1, CNPY4, BEAN1, CSNK1G3, SRPRA, ZFYVE28, ZNF398, KLK7, AGPAT5P1, TRAPPC12, AC005726.2, RNF103, TLCD4, PRTG,
ENSG00000214867, MTMR7, PELI3, H2BC3, AC087481.3, RNA5SP448, TCP1P3, ENSG00000232044, ENSG00000272897, RBPMS, CTNNA2, NUDT3, SS18L2, AC051619.7, LINC00668, AP000911.1, LINC01255, ENSG00000219575, SHE, MIR142HG, TPMT, HVCN1, ENSG00000248725, ENSG00000280303, ENSG00000259346,
GARIN6, ENSG00000258120, CRACDL, AC007563.2, KCNH3, LINC02837, LOC100533727, ADPRHL1, MRPS6, AC018814.1, FLT3, BLTP2, ENSG00000280426, AP005264.3, SERPINA4, ENSG00000272677, SPAAR, WWP1, TPRG1, ZSCAN5A-AS1, IGF2R, OAZ2, AC105935.1, CIBAR1P2, SLC4A10,
AC064836.2, ENSG00000281420, ENSG00000257885, AC013553.3, TTYH2, CAMSAP1, GRK7, PRMT2, AC007786.3, KCNJ15, MIR3529, TRAPPC11, ARPC1B, SLC12A4, AC004803.1, LGALS1, PRRG4, LINC00540, MIR641, HPS5, CLU, DESI2, SCHIP1, LIG1, P4HA3-AS1,
AL445237.1, LENG8-AS1, DNAJC27-AS1, ENSG00000271711, CHILL1, ENSG00000223538, LYPLAL1-DT, RNU6-163P, FKBP7, CEP78, SEMA4G, IQCK, TUBG2, LRRCC1, LOC284798, CREB3L4, STIL, DOCK7-DT, TBC1D10B, CIMIP1, ENSG00000259434, POLE, CFAP95, MIR153-1, ENSG00000230457,
HEATR5A-DT, ENSG00000215326, ENSG00000229989, ENSG00000260622, TMEM248, AC005519.1, ASB1, GPN3, H2BC10, FAM110A, MTTP, ETV6, B3GALT1-AS1, ALG6, ATP6V0CP3, SLC52A1, ZNF816, PTTG1IP, SSR4, TMEM14B-DT, MIR1-1, PRLR, ENSG00000280216, ENSG00000258230, FMNL1-AS1,
LOC100130612, ALAS1, ENSG00000250678, UFD1-AS1, ENSG00000159216, CFTR, IL15RA, ENSG00000213697, LINC00323, BBS1, EFCAB5, YTHDC2, LRCOL1, LOC105369147, ENSG00000253536, LRRC46, SLC1A6, PTH2, DCAF16, NIPAL1, ADCYAP1R1, MUC6, RSPO4, ENSG00000279550, PCBP1-AS1,
ZNF587B, ENSG00000271462, ENSG00000230690, AKAP12, LAPTM4A, IL13RA1, RAD21-AS1, PREPL, ENSG00000268400, KCNJ10, ZNF354A, ENSG00000236555, EFCAB12, IL10RB, CSTP1, CYP17A1-AS1, ENSG00000270652, DENND3, NDFIP2-AS1, RMND5B, OSBPL10, RASSF6, AC005856.1, NOL10, SYT13,
FSAF1, FUT9, COPZ2, CABP1-DT, KCNB1, GABRA4, ATXN3, HES2, DHCR7-DT, AC124276.1, AC100788.1, AL162231.2, SFXN1, AC006357.1, PDHX, VAC14, GPR139, ATG9A, ENSG00000271149, SEC14L4, NAALAD2, LAMP1, ARL8B, ZNF230-DT, NEDD8,
ZNF892, PCDHGA7, RNF40, RN7SL575P, LINC02898, VTI1B, TRIM2, ENSG00000229435, ENSG00000267629, SETD6, SNORA63, ENSG00000253330, COX14, CTSO, APLN, EEIG1, FAM162A, LOC101928107, TAL1, ST6GALNAC1, DDX42, DSC2, NPAS1, HTR3A, NUDT19P5,
INTS6, RNA5SP74, FANCB, Y_RNA, CCDC59, CHEK2, ASXL1, GDPD4, EVA1A, NECAP1, AL807752.3, ENSG00000224604, PPARA, ESRRA, SPMAP1, ENSG00000279781, MED13L, ENSG00000267299, AP001458.1, ENTPD3, C11orf71, ZNF607, AHCYL1, MED4, SEMA4A,
DPY19L4P1, NOG, NPSR1, LINC01565, MYRIP, HOXA11-AS, YRDC, ATP5MG, TMIGD2, BPIFB4, FAM3A, SNX16, LYPLAL1, SPTBN4, SCNN1G, TMX4, CCDC172, ZNF365, LENG8, AC021549.1, SMPD4P2, ENSG00000176659, ASB16, ENSG00000279397, AC009133.2,
LINC01451, LOC105371574, CZIB, CDKL2, UBA5, AC092376.1, TEX2, AQP4-AS1, ENSG00000233183, GPR107, PCDHGA8, LINC01143, AC022915.3, CD59, ABCA8, ENSG00000228238, NAV1, NPDC1, YOD1, RPL10P3, ALDH18A1, ENSG00000220267, BLTP3B-DT, OGFOD3, TMLHE,
DHX58, PSD2-AS1, ASPH, AIDA, ENSG00000226977, CCDC125, CCK, ENSG00000257488, MIR6815, RBM33, ZNF669, CHMP4C, MIR4316, DIP2B, AC091544.2, PLS3, ENSG00000278330, COX15, USP48, AL157832.2, SLC30A4, APCDD1, AC005005.3, SLC7A8, AC012358.3,
RNU7-103P, FOXP4, DEFA7P, HNRNPL, MIR4641, COBL, AC016738.1, ZBTB35, SLC1A5, ENSG00000232793, USP36, RAC1P7, SGSH, MCL1, GRM2, ENSG00000219294, AKAP7, RBFA, KHDRBS2, LINC02610, ATXN8OS, MAZ, HERC3, ARGLU1, AF064860.2,
RTN1, UNC13B, XKR7, ENSG00000230832, DAD1, SLC61A1, C1QTNF1-AS1, CYP27C1, RPS12, GUSBP12, GRINA, ELP2, USP33, AC010976.1, ENSG00000187695, UNC13D, CYP4F36P, SNORD115-38, PSEN2, ENSG00000223896, AC068594.1, HAL, POGLUT1, BEND3P2, C1orf21,
WDHD1, MPPED1, SCUBE2, MIR34B, CCDC69, MCM9, CYP4F11, ENSG00000234494, SMIM36, UVSSA, TRBJ1-1, SLC36A1, UQCC2, FASTKD3, MEIS3, TEX14BP, ENSG00000249572, ENSG00000254780, CEP112, NDST2, ENSG00000250517, MTNR1A, TGM2, APPL2, TRUB2,
PKDCC, ANAPC5, AL358473.1, DVL3, TTC23L-AS1, CRIP3, ADCY8, ENSG00000224078, TNRC6C-AS1, TRIOBP, HMOX1, OSTC, RGS16, SEMA4D, ENSG00000260282, FBXL2, AL161669.3, ANAPC15, CNOT10, MIR378E, SCG3, ATP13A2, ENSG00000221961, TIPRL, SH2D5,
TRIQK, ZNF529-AS1, ZNF267, ENSG00000257657, OMA1, NSUN3, ENSG00000213133, PHACTR1, ATXN7, TNN, DDX21, ENSG00000231654, SIDT1, TUBA1A, NPM1, ENSG00000250860, CDK2, ENSG00000278621, AC005277.1, TSPAN10, ZNF879, SLC18A1, ZNF711, OLFML2B, EGFR,
AC144450.1, ENSG00000266955, AC010913.1, PRAM1, DNM1, IDUA, MLYCD, PXDC1, ACOT8, TTC23L, ATF5, CLPTM1L, TBPL2, ACTL6B, ZEB2, LHFPL5, LOXHD1, LINC01572, MAGEB1, MAST3, MYO3A, BEST3, S100A5, NDUFV1, AC011995.1,
ATP6V1C2, SAMMSON, ENSG00000174028, NCAN, GTPBP8, TREM2, ENSG00000279067, ENSG00000266473, LOC729654, PRR14, KCTD10, MARK2, CREBZF, ENSG00000265460, AC027682.5, RCC1L, MYO7A, PFDN4, RYR3-DT, ENSG00000224067, AC018878.1, AOX2P, TM2D1, PRR5L, SCAMP2,
RETREG3, KRABD4, TTLL7, MIR1202, CEACAM16, ENSG00000259405, C3orf86P, FAM151B-DT, STXBP5L, PROX1, HMGB1, OR8B8, MRI1, ENSG00000257674, GNAS, ENSG00000250039, ENSG00000280143, ENOSF1, BRI3P2, CPVL, CDKN2A, ENSG00000227747, ENSG00000229703, DNAI1, WWC1,
ANO2, DRC5, PCMT1, AL157414.1, USH1C, FAM151B, HIKESHI, LOC100421257, SLU7, RNU5F-2P, LCE3A, TMED2, CLVS2, PSTK, AJM1, AC104758.2, TARID, RAG2, ARFGEF1-DT, GATA6, TCEANC2, SNAP47, GPS2, CYB5R3, AC124301.1,
EIF3B, FANCD2OS, TMEM274P, MYOM3, ENSG00000206120, LDB1, AGO4, ENSG00000260657, RYK, SMIM17, KIAA1549, ENSG00000224761, RNU6-573P, DRD2, SVBP, AP001062.2, ENSG00000235647, CEACAM1, RUVBL1, SHARPIN, KIF21B, WNK2, SLC39A13, ENSG00000279023, ZNF23
